Organism: Homo sapiens
Source: Probes & Drugs

Targets (7):
- LMNA (lamin A/C): biochemical pActivity 6.45
- L3MBTL1 (L3MBTL histone methyl-lysine binding protein 1): biochemical pActivity 4.45
- TGR: biochemical pActivity 4.5
- MAPT (microtubule associated protein tau): biochemical pActivity 4.75
- AMPC: biochemical pActivity 5.9
- PHPT1 (phosphohistidine phosphatase 1): biochemical pActivity 4.1
- KDM4E (lysine demethylase 4E): biochemical pActivity 4.4

Compound: ROXARSONE
